Trachea-mucus Secreting Cell
Homo sapiens, Enrichr library Tabula Sapiens

Set type: marker genes of a cell type
Resource: https://tabula-sapiens-portal.ds.czbiohub.org/

Genes (100):
ACTG1, AGR2, ANKRD36C, ANXA1, ANXA2, AQP5, B2M, BPIFA1, BPIFB1, CD63, CD74, CD9, CEACAM6, CXCL1, CXCL17, EEF1A1, EIF1, ELF3, FCGBP, FTH1, GAPDH, GSTP1, HLA-A, HLA-B, HLA-C,
HSP90AA1, KRT19, KRT7, LCN2, LGALS3, MT-ATP6, MT-CO1, MT-CO2, MT-CO3, MT-CYB, MT-ND1, MT-ND2, MT-ND3, MT-ND4, MT-ND5, MT1G, MUC1, MUC5B, MYL6, PIGR, PPDPF, PTMA, RARRES1, RPL11, RPL12,
RPL13A, RPL15, RPL18, RPL18A, RPL19, RPL28, RPL3, RPL30, RPL32, RPL34, RPL36, RPL37, RPL37A, RPL39, RPL41, RPL7A, RPL8, RPLP0, RPLP1, RPLP2, RPS14, RPS15A, RPS16, RPS18, RPS19,
RPS2, RPS24, RPS27, RPS27A, RPS28, RPS29, RPS6, RPS8, S100A11, S100A6, S100P, SCGB1A1, SCGB3A1, SERF2, SERPINB3, SLPI, TACSTD2, TFF3, TMSB10, TMSB4X, TPT1, TSPAN1, VMO1, WFDC2, XBP1
